diphthamide deficiency syndrome
Rattus norvegicus, Alliance of Genome Resources disease annotations

An inherited metabolic disorder characterized by global developmental delay, short stature, dysmorphic craniofacial features, and sparse hair that has material basis in deficient diphthamidylation of the eukaryotic translation Elongation Factor 2 protein (gene: EEF2).

Identifier: DOID:0070476
Synonyms: craniofacial dysplasia-short stature-ectodermal anomalies-intellectual disability syndrome; DEDSSH; developmental delay with short stature, dysmorphic facial features, and sparse hair
Parent terms: is a autosomal recessive disease; is a hypotrichosis; is a Dwarfism; is a Developmental Disabilities; is a amino acid metabolic disorder
Child terms with annotated genes: diphthamide deficiency syndrome 1 (2); diphthamide deficiency syndrome 2 (1); neurodevelopmental disorder with short stature, prominent forehead, and feeding difficulties (1)
Evidence codes: IEA electronic annotation

Associated genes (3):
- Dph1 (diphthamide biosynthesis 1): implicated via orthology, IEA based on DPH1 (Sce)
- Dph2 (diphthamide biosynthesis 2): implicated via orthology, IEA based on DPH2 (Sce)
- Ovca2 (OVCA2 serine hydrolase domain containing): implicated via orthology, IEA based on DPH1 (Sce)

Further genes annotated to more specific terms (1):
- Dph5 (diphthamide biosynthesis 5)
